Organism: Homo sapiens
Source: Harmonizome dataset DisGeNET Gene-Phenotype Associations
Set type: phenotype
Association: gene-phenotype associations curated from genetic association studies
Measurement: genetic association by data aggregation from genome-wide association and other genetic association studies

Genes (16):
- GJB3 (gap junction protein beta 3)
- SDR9C7 (short chain dehydrogenase/reductase family 9C member 7)
- ALOX12B (arachidonate 12-lipoxygenase, 12R type)
- LORICRIN (loricrin cornified envelope precursor protein)
- ENPP1 (ectonucleotide pyrophosphatase/phosphodiesterase 1)
- SERPINB7 (serpin family B member 7)
- PNPLA1 (patatin like domain 1, omega-hydroxyceramide transacylase)
- AAGAB (alpha and gamma adaptin binding protein)
- CARD14 (caspase recruitment domain family member 14)
- ALOXE3 (arachidonate epidermal lipoxygenase 3)
- CERS3 (ceramide synthase 3)
- POGLUT1 (protein O-glucosyltransferase 1)
- GJA1 (gap junction protein alpha 1)
- DSG1 (desmoglein 1)
- LIPN (lipase family member N)
- WNT10A (Wnt family member 10A)

Set: Hypergranulosis
increased thickness of the granular layer of the epidermis (Mammalian Phenotype Ontology, MP_0009600)
Link: https://www.disgenet.org/browser/0/1/0/C3279547
